Compound: HALAZEPAM
Species: Homo sapiens
Database: Probes & Drugs

Targets (21):
- ADORA3 (adenosine A3 receptor): biochemical pActivity 4.58
- GABRA1 (gamma-aminobutyric acid type A receptor subunit alpha1): biochemical pActivity 6.3
- GABRA2 (gamma-aminobutyric acid type A receptor subunit alpha2): positive allosteric modulator; drug target
- GABRA3 (gamma-aminobutyric acid type A receptor subunit alpha3): positive allosteric modulator; drug target
- GABRA4 (gamma-aminobutyric acid type A receptor subunit alpha4): positive allosteric modulator; drug target
- GABRA5 (gamma-aminobutyric acid type A receptor subunit alpha5): positive allosteric modulator; drug target
- GABRA6 (gamma-aminobutyric acid type A receptor subunit alpha6): positive allosteric modulator; drug target
- GABRB1 (gamma-aminobutyric acid type A receptor subunit beta1): positive allosteric modulator; drug target
- GABRB2 (gamma-aminobutyric acid type A receptor subunit beta2): positive allosteric modulator; drug target
- GABRB3 (gamma-aminobutyric acid type A receptor subunit beta3): positive allosteric modulator; drug target
- GABRD (gamma-aminobutyric acid type A receptor subunit delta): positive allosteric modulator; drug target
- GABRE (gamma-aminobutyric acid type A receptor subunit epsilon): positive allosteric modulator; drug target
- GABRG1 (gamma-aminobutyric acid type A receptor subunit gamma1): positive allosteric modulator; drug target
- GABRG2 (gamma-aminobutyric acid type A receptor subunit gamma2): positive allosteric modulator; drug target
- GABRG3 (gamma-aminobutyric acid type A receptor subunit gamma3): positive allosteric modulator; drug target
- GABRP (gamma-aminobutyric acid type A receptor subunit pi): positive allosteric modulator; drug target
- GABRQ (gamma-aminobutyric acid type A receptor subunit theta): positive allosteric modulator; drug target
- NR1I2 (nuclear receptor subfamily 1 group I member 2): biochemical pActivity 4.7
- OPRK1 (opioid receptor kappa 1): biochemical pActivity 4.7
- OPRM1 (opioid receptor mu 1): biochemical pActivity 5.92
- TSPO (translocator protein): modulator
